# gga-miR-1730-3p

Organism: Gallus gallus
Source: miRDB v6.0
Method: targets predicted by MirTarget, scored from 50 to 100; a score above 80 is most likely real

Predicted targets, score 80 to 90 (13):
STX11 TP53INP1 SOS2 ADGRL3 XKR6 DYNLL2 KCTD21 DBR1 KIF27 LARP4 VPS13A NAPB SOCS6

Predicted targets, score 90 to 100 (5):
- EIF3J (eukaryotic translation initiation factor 3 subunit J)
- QRICH1 (glutamine rich 1)
- RNF13 (ring finger protein 13)
- SLITRK4 (SLIT and NTRK like family member 4)
- TOB1 (transducer of ERBB2, 1)

Transcript models since retired from RefSeq, score 80 or more (5):
XM_004935577, XM_015287631, XM_003641852, XM_004941148, XM_015292021
